Curated Gene Ontology annotations of one organism
Evidence codes: EXP inferred from experiment; IDA direct assay

defense response to Gram-positive bacterium (biological process, GO:0050830)
- C0HL60 (Antibacterial peptide AN1): involved in, IDA in interaction with taxon 1639 PMID:29064056

positive regulation of defense response to bacterium (biological process, GO:1900426)
- C0HL60: involved in, IDA PMID:29064056

extracellular region (cellular component, GO:0005576)
- C0HL60: located in, EXP PMID:29064056

Organism: Limosilactobacillus mucosae
